GO term: bronchus development
Species: Rattus norvegicus
Database: Gene Ontology annotations
Description: The biological process whose specific outcome is the progression of a bronchus from an initial condition to its mature state. This process begins with the formation of the bronchus and ends with the mature structure. The bronchus is the portion of the airway that connects to the lungs.
Identifier: GO:0060433
Parent terms: is a respiratory tube development; part of respiratory system development
Child terms with annotated genes: bronchus morphogenesis (2); lobar bronchus development (6); bronchus cartilage development (2)
Aspect: biological process
Evidence codes: ISO sequence orthology

Genes annotated directly (2):
- Bmp4 (bone morphogenetic protein 4): acts upstream of or within, ISO
- Tgfbr2 (transforming growth factor, beta receptor 2): acts upstream of or within, ISO

Further genes annotated to more specific terms (9):
- Srf (serum response factor)
- Cmtm6 (CKLF-like MARVEL transmembrane domain containing 6)
- Agr2 (anterior gradient 2, protein disulphide isomerase family member)
- Wnt7b (Wnt family member 7B)
- Sox9 (SRY-box transcription factor 9)
- Spdef (SAM pointed domain containing ets transcription factor)
- Adamtsl2 (ADAMTS-like 2)
- Hoxa5 (homeo box A5)
- Tulp3 (TUB like protein 3)
